TUHR4TKB
Homo sapiens, Enrichr library DepMap CRISPR GeneDependency CellLines 2023

Set type: genes whose CRISPR knockout reduces the fitness of a cancer cell line
Resource: https://depmap.org/

Genes (247):
AQP7, ZFX, ADRM1, POGZ, SSR2, FOSL2, RPP25L, OR8A1, ZNF468, ASCC3, ATXN10, MT2A, TIAL1, GPAT2, KMT2D, BRAP, C9orf78, CHTF8, PPM1D, SNRPA, TDP2, NUTM2A, COG7, DLGAP5, NCOA4,
POLE4, RB1CC1, RABL2A, EEFSEC, LENG8, BRCA1, ITGAV, FZR1, SMPD4, TACC3, PHF12, HAPSTR1, SLC25A28, TEKT2, GET1, FAHD2A, DSCC1, FRG2C, LSM12, CTXN1, SAR1A, AHCYL1, CRYGD, SSBP3, WAC,
THAP5, PRKAR1A, FAAP20, TKT, COG4, CASC3, AIFM1, POC1A, FANCM, SEPHS2, NME2, CTC1, CDC25B, FANCE, INTS10, KLF16, FIG4, CHCHD5, PTBP1, EPAS1, OR4D9, PAX8, AMY2A, FANCD2, ZNF687,
H2AC7, SRRM2, SPTSSA, RAC3, CEP43, PAQR6, ASNS, NCOA6, USP1, AKIP1, FERMT2, LCE3A, LUC7L2, CS, SETD5, SETX, UBE2H, MDM2, DUXA, NCKAP1, BRD2, RAB7A, PSTK, ATXN7L3, AGAP9,
MED10, CNOT2, JMJD6, BARD1, CIAO2A, ATG9A, NUP35, LST1, HSF1, TAF1D, OR5L2, FAF2, NIPBL, MINDY2, LENG1, KIF2C, CCS, DPY30, RASA4, MAPKAP1, CEND1, KLF6, LLPH, KMT2A, CDK2AP2,
H2AC25, LCN15, KRT33A, SETD2, GATAD2A, GOLGA8R, UNC50, POLE3, VPS29, RELA, PRPF39, SSR3, RILPL2, ARNT, CPAMD8, OR4N2, MZT2A, WDR48, TSEN34, PARK7, RPL22L1, DNAJA1, FBLIM1, WHAMM, TOX4,
CA5A, WDR73, POTEH, XRCC2, BRAT1, NACA2, AAAS, OTUD5, QRICH1, TAF6L, ZRANB2, RTRAF, PRRC2A, THOC6, CHTF18, SUZ12, ACSL3, RAD51B, GET4, FADD, TMEM41B, HEMK2, CDK6, STAMBP, E2F1,
GPI, KDM8, ASH2L, HUS1, ELMO2, PNISR, CCDC12, HEXIM1, PLG, LMNA, OR4K1, VCL, DPH1, CTAGE9, PTK2, RIF1, ARMC5, PTPN20, SFTA2, SNAP29, TNFSF10, RBM12, TCERG1, HSP90AB1, EPOP,
OR4C46, GNAQ, SLC31A1, MPHOSPH6, SURF4, GTSE1, ZYG11B, TIPRL, TSC22D2, SPAG5, FANCI, ZC3H3, LRRC37A3, INTS14, STRC, INTS15, HSD17B12, DDN, APEX2, FAAP24, DNAJB12, OR2T2, EFR3A, COG2, FANCF,
RFK, POM121, RNF40, ABHD11, VCF2, SAMD4B, ITGB5, TADA1, PAGR1, UBR5, PCNP, COXFA4, INS, CUL2, PAPOLA, MCMBP, KPNA2, TLN1, CIRSR, FANCA, KIF15, ACD
